# decreased cell population proliferation in anterior endoderm

Organism: Xenopus laevis
Source: Xenbase phenotype annotations

A decreased occurrence of cell population proliferation in anterior endoderm.

Genes whose perturbation gives this phenotype (2):
- sdc4.L (syndecan 4 L homeolog): morpholino injection PMID:27235146
- sdc4.S (syndecan 4 S homeolog): morpholino injection PMID:27235146

Identifier: XPO:0139692
